# protein-L-isoaspartate (D-aspartate) O-methyltransferase activity

Organism: Rattus norvegicus
Source: Gene Ontology annotations
Aspect: molecular function
Evidence codes: IBA biological aspect of ancestor; IDA direct assay; IEA electronic annotation; ISO sequence orthology; ISS sequence or structural similarity

Catalysis of the reaction: S-adenosyl-L-methionine + protein L-beta-aspartate = S-adenosyl-L-homocysteine + protein L-beta-aspartate methyl ester.

Genes annotated directly (2):
- Pcmt1 (protein-L-isoaspartate (D-aspartate) O-methyltransferase 1): enables, IDA PMID:8263531; IEA; ISS; IBA; 1 more
- Pcmtd2 (protein-L-isoaspartate (D-aspartate) O-methyltransferase domain containing 2): enables, IEA; IBA

Identifier: GO:0004719
Parent terms: is a S-adenosylmethionine-dependent methyltransferase activity; is a protein carboxyl O-methyltransferase activity
